GNRH1 (Homo sapiens): relations recorded in curated interaction databases

GNRH1 interacts with EMC3 (IntAct/BioGRID) [PMID 28514442]; EMC4 (IntAct/BioGRID) [PMID 28514442]; EMC8 (IntAct/BioGRID) [PMID 28514442]; GNRHR (HPRD) [PMID 9414473]; HSPA5 (IntAct/BioGRID) [PMID 28514442]; MALSU1 (IntAct/BioGRID) [PMID 28514442, 33961781]; MEP1A (BioGRID/HPRD) [PMID 11278902]; MTX1 (IntAct/BioGRID) [PMID 28514442]; TRIM68 (IntAct/BioGRID) [PMID 28514442, 33961781].